Organism: Dictyostelium discoideum
Source: Gene Ontology annotations
Aspect: biological process
Evidence codes: IBA biological aspect of ancestor; IDA direct assay; IEA electronic annotation

Genes annotated directly (6):
- fadA: involved in, IDA PMID:10504413
- DDB_G0294553: involved in, IEA
- DDB_G0273837: involved in, IBA
- fadB: involved in, IDA PMID:10712614
- DDB_G0288801 (cytochrome b5 domain-containing protein): involved in, IBA
- DDB_G0273105 (cytochrome b5 domain-containing protein): involved in, IBA

GO term: unsaturated fatty acid biosynthetic process
The chemical reactions and pathways resulting in the formation of an unsaturated fatty acid, any fatty acid containing one or more double bonds between carbon atoms.
Identifier: GO:0006636
Synonyms: unsaturated fatty acid anabolism; unsaturated fatty acid biosynthesis; unsaturated fatty acid formation; unsaturated fatty acid synthesis
Parent terms: is a fatty acid biosynthetic process; is a unsaturated fatty acid metabolic process
